Relations of Homo sapiens NDUFS2 in MSigDB transcription factor motif sets, through Pathway Commons

NDUFS2 has its expression controlled by EBF2; ELF2; ETS1; ETS2; ETV4; ETV7; ITGAL; LEF1; MAZ; NF1; NR1H3; PITX2; RXRB; SMAD3; STAT5A; STAT5B; TP53; VDR; ZEB1.